# mmu-miR-6957-3p

Organism: Mus musculus
Source: DIANA-TarBase v9

Targets supported by HITS-CLIP (9):
- Smarca4 (SWI/SNF related, matrix associated, actin dependent regulator of chromatin, subfamily a, member 4)
- Ubr5 (ubiquitin protein ligase E3 component n-recognin 5)
- Rps6ka1 (ribosomal protein S6 kinase A1)
- Fbxo28 (F-box protein 28)
- Laptm4a (lysosomal-associated protein transmembrane 4A)
- Nfe2l1 (nuclear factor, erythroid derived 2,-like 1)
- Itgal (integrin alpha L)
- Crk (Crk proto-oncogene, adaptor protein)
- Tax1bp1 (Tax1 (human T cell leukemia virus type I) binding protein 1)
